# PMC9170756-mmc6.xlsx-P8-Table S3 The JUN-targeted Responders To FFA Treatments JUN

Organism: Homo sapiens
Source: Enrichr library Rummagene transcription factors
Set type: gene sets mined from supplementary tables of open-access papers
Resource: https://rummagene.com/

Genes (28):
NELFA, PPP1R2B, PPP1R2, DNTTIP1, AAK1, DPCD, STAT6, PPA1, FRA10AC1, OGFOD1, METTL1, ID1, ENSA, IRF2BPL, CTH, PPP1R2P1, DCUN1D5, TIPRL, DPH3, ZNHIT2, ANKRD40, HNMT, SCYL2, UBE2B, DPH3P1,
LUC7L2, GBE1, ATG7

Study: PMC9170756
